guanine transmembrane transport
Homo sapiens, Gene Ontology annotations

The process in which guanine is transported across a membrane.

Identifier: GO:1903716
Parent terms: is a guanine transport; is a purine nucleobase transmembrane transport
Aspect: biological process
Evidence codes: IDA direct assay; IEA electronic annotation

Genes annotated directly (4):
- SLC29A1 (solute carrier family 29 member 1 (Augustine blood group)): involved in, IDA PMID:21795683
- SLC29A2 (solute carrier family 29 member 2): involved in, IDA PMID:21795683
- SLC29A3 (solute carrier family 29 member 3): involved in, IDA PMID:19164483
- SLC43A3 (solute carrier family 43 member 3): involved in, IEA
